Compound: PD227888
Species: Homo sapiens
Database: Probes & Drugs

Targets (7):
- CYP1A2 (cytochrome P450 family 1 subfamily A member 2): biochemical pActivity 5.05
- CYP2D6 (cytochrome P450 family 2 subfamily D member 6 (gene/pseudogene)): biochemical pActivity 5.9
- FTL (ferritin light chain): biochemical pActivity 4.75
- RORC (RAR related orphan receptor C): biochemical pActivity 4.9
- CYP2C9 (cytochrome P450 family 2 subfamily C member 9): biochemical pActivity 4.9
- CYP2C19 (cytochrome P450 family 2 subfamily C member 19): biochemical pActivity 4.65
- CYP3A4 (cytochrome P450 family 3 subfamily A member 4): biochemical pActivity 5.55
